Phenotype: increased circulating triglyceride level
Species: Mus musculus
Database: Mouse Genome Informatics, Mammalian Phenotype annotations of single-gene genotypes
Description: greater concentration of naturally occurring esters of three fatty acids and glycerol in the blood; triglycerides are widespread in adipose tissue, commonly circulate in the blood in the form of lipoproteins, and are involved in the process of bidirectional transference of adipose fat and blood glucose with the liver
Identifier: MP:0001552
Synonyms: hypertriglyceridaemia; hypertriglyceridemia
Parent terms: is a increased triglyceride level; is a abnormal circulating triglyceride level
Child terms with annotated genes: increased circulating VLDL triglyceride level (16)

Genes whose perturbation gives this phenotype (265):
- 2010003K11Rik: 2010003K11Rik<em1Cya>/2010003K11Rik<em1Cya> PMID:35093589
- Abca1: Abca1<m4620Dajl>/Abca1<m4620Dajl> PMID:18974039
- Abcg5: Abcg5<tm1Plo>/Abcg5<tm1Plo> PMID:14699507
- Abcg8: Abcg8<tm1Elk>/Abcg8<tm1Elk> PMID:15040800; Abcg8<tm1b(KOMP)Wtsi>/Abcg8<tm1b(KOMP)Wtsi>
- Acacb: Acacb<tm1Sjw>/Acacb<tm1Sjw> PMID:11283375
- Acot11: Acot11<tm1Deco>/Acot11<tm1Deco> PMID:22427358
- Acot5: Acot5<tm1a(KOMP)Wtsi>/Acot5<tm1a(KOMP)Wtsi>
- Adcyap1: Adcyap1<tm1Nms>/Adcyap1<tm1Nms> PMID:11579206
- Adipoq: Adipoq<tm1Tka>/Adipoq<tm1Tka> PMID:12032136
- Adipor1: Adipor1<tm1b(EUCOMM)Hmgu>/Adipor1<tm1b(EUCOMM)Hmgu>
- Agpat2: Agpat2<tm1Garg>/Agpat2<tm1Garg> PMID:19187773
- Agtrap: Agtrap<tm1Tamk>/Agtrap<tm1Tamk> PMID:23902639
- Aida: Aida<tm1.1Scli>/Aida<tm1.1Scli> PMID:29617643
- Akp3: Akp3<tm1Jlm>/Akp3<tm1Jlm> PMID:14560000
- Akr1b7: Akr1b7<tm1.1Anm>/Akr1b7<tm1.1Anm> PMID:22851578
- Alad: Alad<em1(IMPC)Tcp>/Alad<+>
- Aldoc (aldolase C, fructose-bisphosphate): Aldoc<tm1.1(KOMP)Vlcg>/Aldoc<tm1.1(KOMP)Vlcg> PMID:38417553
- Alms1: Alms1<L2131X>/Alms1<L2131X> PMID:17206865
- Ampd2: Ampd2<m4521Dajl>/Ampd2<m4521Dajl> PMID:18974039
- Ankrd26: Ankrd26<Gt(XK525)Byg>/Ankrd26<Gt(XK525)Byg> PMID:18162531
- Apc: Apc<Min>/Apc<+> PMID:14522940; Apc<tm2Tno>/Apc<+> PMID:14522940
- Apoa1 (apolipoprotein A-I): Apoa1<tm1Unc>/Apoa1<tm1Unc> PMID:9795222; Apoa1<tm1Bres>/Apoa1<tm1Bres> PMID:9186920
- Apoa5: Apoa5<tm1Hgc>/Apoa5<tm1Hgc> PMID:11588264
- Apob: Apob<tm2Sgy>/Apob<tm2Sgy> PMID:8692825
- Apoc1: Apoc1<tm1Lmh>/Apoc1<tm1Lmh> PMID:7848292
- Apoc2: Apoc2<em1Arem>/Apoc2<em1Arem> PMID:26574515; Apoc2<em1Arem>/Apoc2<+> PMID:26574515; Apoc2<em2Arem>/Apoc2<em2Arem> PMID:26574515; 1 more
- Apoc4: Apoc4<tm1.1(KOMP)Mbp>/Apoc4<tm1.1(KOMP)Mbp>
- Apoe: Apoe<tm1Unc>/Apoe<tm1Unc> PMID:11726538; Apoe<tm1Bres>/Apoe<tm1Bres> PMID:9294211; Apoe<tm2(APOE*3)Mae>/Apoe<tm2(APOE*3)Mae> PMID:10359567; 5 more
- Aqp8 (aquaporin 8): Aqp8<tm1Ask>/Aqp8<tm1Ask> PMID:15647389
- Aqp9: Aqp9<tm1Nlsn>/Aqp9<tm1Nlsn> PMID:17360690
- Arid3a: Arid3a<tm1b(KOMP)Wtsi>/Arid3a<+>
- Asic1: Asic1<em1(IMPC)Mbp>/Asic1<em1(IMPC)Mbp>
- Atn1: Atn1<tm1b(EUCOMM)Wtsi>/Atn1<tm1b(EUCOMM)Wtsi>
- Baat: Baat<em1(IMPC)Mbp>/Baat<em1(IMPC)Mbp>
- Bbs2: Bbs2<tm1.1Huss>/Bbs2<tm1.1Huss> PMID:32620959
- Bmal1 (basic helix-loop-helix ARNT like 1): Bmal1<tm1.2Shbi>/Bmal1<tm1.2Shbi> PMID:21966465
- Boc: Boc<tm1b(KOMP)Wtsi>/Boc<tm1b(KOMP)Wtsi>
- Brd2: Brd2<Gt(RRT234)Byg>/Brd2<+> PMID:19883376
- Bscl2: Bscl2<tm1.2Gliu>/Bscl2<tm1.2Gliu> PMID:21551454; Bscl2<tm1.1Lchan>/Bscl2<tm1.1Lchan> PMID:22269949
- C1qtnf2: C1qtnf2<tm1Lex>/C1qtnf2<tm1Lex> PMID:31439668
- Cacfd1: Cacfd1<tm1Lex>/Cacfd1<tm1Lex>
- Cav1: Cav1<tm1Mls>/Cav1<tm1Mls> PMID:11739396
- Cavin1: Cavin1<tm1Pfp>/Cavin1<tm1Pfp> PMID:18840361
- Ccdc18: Ccdc18<tm1a(EUCOMM)Wtsi>/Ccdc18<tm1a(EUCOMM)Wtsi>
- Ccnq: Ccnq<tm1.1(KOMP)Vlcg>/Ccnq<+>
- Cd36: Cd36<tm1Mfe>/Cd36<tm1Mfe> PMID:10383407; Cd36<tm1Mfe>/Cd36<tm1Mfe> PMID:12923231
- Cdc20b: Cdc20b<em1(IMPC)Wtsi>/Cdc20b<em1(IMPC)Wtsi>
- Cebpa: Cebpa<m4443Dajl>/Cebpa<m4443Dajl> PMID:18974039; Cebpa<tm1Timc>/Cebpa<tm1Timc> PMID:20516642
- Cebpb: Cebpb<tm1Vpo>/Cebpb<tm1Vpo> PMID:15762841
- Cep19: Cep19<tm2.1Jmgi>/Cep19<tm2.1Jmgi> PMID:24268657
- Ces1g (carboxylesterase 1G): Ces1g<tm1Reli>/Ces1g<tm1Reli> PMID:22806626
- Cib2: Cib2<tm1b(EUCOMM)Wtsi>/Cib2<tm1b(EUCOMM)Wtsi>
- Clock (clock circadian regulator): Clock<m1Jt>/Clock<m1Jt> PMID:15845877; Clock<em1(IMPC)Ccpcz>/Clock<em1(IMPC)Ccpcz>
- Cog2: Cog2<tm1a(KOMP)Wtsi>/Cog2<+>
- Col18a1: Col18a1<tm1Hms>/Col18a1<tm1Hms> PMID:21085708; Col18a1<tm1.1(KOMP)Vlcg>/Col18a1<tm1.1(KOMP)Vlcg>
- Col4a5: Col4a5<tm1b(EUCOMM)Wtsi>/Y; Col4a5<tm1b(EUCOMM)Wtsi>/Col4a5<tm1b(EUCOMM)Wtsi>
- Col9a2: Col9a2<tm1b(EUCOMM)Wtsi>/Col9a2<tm1b(EUCOMM)Wtsi>
- Col9a3: Col9a3<em1(IMPC)Tcp>/Col9a3<em1(IMPC)Tcp>
- Colec10: Colec10<em2(IMPC)Tcp>/Colec10<em2(IMPC)Tcp>
- Cpe: Cpe<fat>/Cpe<fat> PMID:8177043
- Cpt1c: Cpt1c<tm1Mdln>/Cpt1c<tm1Mdln> PMID:16651524
- Crtc1: Crtc1<Gt(XK522)Byg>/Crtc1<Gt(XK522)Byg> PMID:18758446
- Csf2: Csf2<tm1Mlg>/Csf2<tm1Mlg> PMID:16276414
- Cstb: Cstb<tm1b(EUCOMM)Wtsi>/Cstb<tm1b(EUCOMM)Wtsi>
- Cth: Cth<tm1Iish>/Cth<tm1Iish> PMID:20566639
- Cyb561: Cyb561<tm1b(EUCOMM)Wtsi>/Cyb561<tm1b(EUCOMM)Wtsi>
- Cyp19a1: Cyp19a1<tm1Toda>/Cyp19a1<tm1Toda> PMID:12553872; Cyp19a1<tm1Esi>/Cyp19a1<tm1Esi> PMID:11070087
- Cyp27a1 (cytochrome P450, family 27, subfamily a, polypeptide 1): Cyp27a1<tm1Elt>/Cyp27a1<tm1Elt> PMID:11001949
- Dnajc2: Dnajc2<em1(IMPC)J>/Dnajc2<+>
- Echdc1: Echdc1<em1(IMPC)J>/Echdc1<em1(IMPC)J> PMID:38417553
- Ecscr: Ecscr<tm1a(KOMP)Wtsi>/Ecscr<tm1a(KOMP)Wtsi> PMID:26692198
- Elovl6: Elovl6<tm1b(EUCOMM)Hmgu>/Elovl6<tm1b(EUCOMM)Hmgu>
- Enho (energy homeostasis associated): Enho<tm1.1Butl>/Enho<tm1.1Butl> PMID:22318315
- Epm2a: Epm2a<tm1Kzy>/Epm2a<tm1Kzy> PMID:21493628
- Epx (eosinophil peroxidase): Epx<tm1b(EUCOMM)Wtsi>/Epx<tm1b(EUCOMM)Wtsi>
- Ermn: Ermn<em1(IMPC)H>/Ermn<em1(IMPC)H>
- Ezh2 (enhancer of zeste 2 polycomb repressive complex 2 subunit): Ezh2<tm1a(EUCOMM)Wtsi>/Ezh2<+>
- Fabp3: Fabp3<Gt(XE705)Byg>/Fabp3<Gt(XE705)Byg> PMID:21044951
- Fgf21: Fgf21<tm1Emf>/Fgf21<tm1Emf> PMID:19819944
- Foxa2: Foxa2<tm1Dnl>/Foxa2<+> PMID:15616563
- Fto: Fto<I367F>/Fto<I367F> PMID:19680540
- G6pc1: G6pc1<tm1Jyc>/G6pc1<tm1Jyc> PMID:8640227; G6pc1<tm2.2Jyc>/G6pc1<tm2.2Jyc> PMID:19548314; G6pc1<em1Jyc>/G6pc1<em1Jyc> PMID:33359667
- Gars1: Gars1<em1(IMPC)Tcp>/Gars1<+>
- Gck: Gck<tm1Ts>/Gck<tm1Ts> PMID:7553875
- Gena327: Gena327/Gena327<+> PMID:12420138
- Gena391: Gena391/Gena391<+>
- Ghrhr (growth hormone releasing hormone receptor): Ghrhr<tm1.1(KOMP)Vlcg>/Ghrhr<tm1.1(KOMP)Vlcg>
- Glg1: Glg1<tm1a(KOMP)Wtsi>/Glg1<+>
- Gm26330: Gm26330<em1Liuq>/Gm26330<em1Liuq> PMID:37329887
- Gm5127: Gm5127<em1(IMPC)J>/Y
- Gna11: Gna11<tm1Soff>/Gna11<tm1Soff> PMID:21357625
- Gnao1 (guanine nucleotide binding protein, alpha O): Gnao1<tm1b(EUCOMM)Hmgu>/Gnao1<+>
- Gnas (GNAS complex locus): Gnas<tm4Lsw>/Gnas<+> PMID:15883378
- Golph3: Golph3<em1(IMPC)Tcp>/Golph3<em1(IMPC)Tcp>
- Gpihbp1: Gpihbp1<tm1Sgy>/Gpihbp1<tm1Sgy> PMID:17403372
- Gpr26: Gpr26<tm1Yugs>/Gpr26<tm1Yugs> PMID:22815809
- Gpr61: Gpr61<tm1Dgen>/Gpr61<tm1Dgen> PMID:21971119
- Gramd1c: Gramd1c<tm1b(KOMP)Wtsi>/Gramd1c<tm1b(KOMP)Wtsi>
- Grm3: Grm3<tm1b(KOMP)Wtsi>/Grm3<tm1b(KOMP)Wtsi>
- Gt(ROSA)26Sor: Gt(ROSA)26Sor<tm1.1(CAG-Fto)Rdc>/Gt(ROSA)26Sor<tm1.1(CAG-Fto)Rdc> PMID:21076408; Gt(ROSA)26Sor<tm1.1(CAG-Fto)Rdc>/Gt(ROSA)26Sor<+> PMID:21076408
- Hadh: Hadh<Gt(RRM279)Byg>/Hadh<Gt(RRM279)Byg> PMID:21990309
- Hlb395: Hlb395/?
- hlb497: hlb497/hlb497
- hlb505: hlb505/?
- hlb560: hlb560/?
- Hmgcr: Hmgcr<em1Bcgen>/Hmgcr<em1Bcgen> PMID:33177714
- Iigp1c (interferon inducible GTPase 1C): Iigp1c<em1Btlr>/Iigp1c<em1Btlr> PMID:35842425
- Il21r: Il21r<tm1Lex>/Il21r<tm1Lex>
- Il25: Il25<tm1Lex>/Il25<tm1Lex>
- Insr: Insr<tm1Jja>/Insr<tm1Jja> PMID:8612577
- Ints12: Ints12<tm1b(EUCOMM)Wtsi>/Ints12<+>
- Ipo7: Ipo7<em1(IMPC)Mbp>/Ipo7<+>
- Irs1: Irs1<tm1Tka>/Irs1<tm1Tka> PMID:12810606
- Irs2: Irs2<tm1Tka>/Irs2<tm1Tka> PMID:12810606
- Itgbl1: Itgbl1<em1(IMPC)Kmpc>/Itgbl1<em1(IMPC)Kmpc>
- Kcna6: Kcna6<tm1Lex>/Kcna6<tm1Lex>
- Kctd1 (potassium channel tetramerisation domain containing 1): Kctd1<em1(IMPC)J>/Kctd1<em1(IMPC)J>
- Kdm3a (lysine (K)-specific demethylase 3A): Kdm3a<tm1.1Yzha>/Kdm3a<tm1.1Yzha> PMID:19194461; Kdm3a<tm1.1Jsak>/Kdm3a<tm1.1Jsak> PMID:19624751
- Kif18b: Kif18b<tm1a(EUCOMM)Wtsi>/Kif18b<+>
- Kif2c: Kif2c<tm1.1(KOMP)Vlcg>/Kif2c<+>
- Klf15: Klf15<hlb444>/?
- Klhl5: Klhl5<tm1b(EUCOMM)Hmgu>/Klhl5<tm1b(EUCOMM)Hmgu>
- Kmt2b: Kmt2b<Gena263>/Kmt2b<+> PMID:23826075
- Lamb2: Lamb2<npht>/Lamb2<npht> PMID:24293254
- Larp6: Larp6<em1(IMPC)Tcp>/Larp6<em1(IMPC)Tcp>
- Lcat: Lcat<tm1Nsa>/Lcat<tm1Nsa> PMID:9054454; Lcat<tm1Nsa>/Lcat<+> PMID:9054454; Lcat<tm1Nsa>/Lcat<tm1Nsa> PMID:11278414
- Ldlr: Ldlr<tm1Her>/Ldlr<tm1Her> PMID:21690266; Ldlr<tm1Her>/Ldlr<tm1Her> PMID:9598833; Ldlr<tm1Her>/Ldlr<tm1Her> PMID:11445560; 2 more
- Ldlrap1: Ldlrap1<tm1Her>/Ldlrap1<tm1Her> PMID:12746448
- Lep: Lep<ob>/Lep<ob> PMID:16394172; Lep<ob>/Lep<ob> PMID:12453895; Lep<ob>/Lep<ob> PMID:8177042; 4 more
- Lepr: Lepr<tm1Mgmj>/Lepr<tm1Mgmj> PMID:12594516; Lepr<db>/Lepr<db> PMID:26441241; Lepr<db>/Lepr<db> PMID:12594516; 7 more
- Lipc: Lipc<tm1Unc>/Lipc<tm1Unc> PMID:17431181
- Lipe: Lipe<tm1Ishi>/Lipe<tm1Ishi> PMID:19723498
- Lipg: Lipg<tm1Tq>/Lipg<+> PMID:12569160; Lipg<tm1Tq>/Lipg<tm1Tq> PMID:15304490
- Lipi: Lipi<lpd1>/Lipi<lpd1> PMID:9499429
- Lmf1: Lmf1<cld>/Lmf1<cld> PMID:6857276; Lmf1<Gt(OST195742)Lex>/Lmf1<Gt(OST195742)Lex> PMID:25302068
- Lpin1: Lpin1<fld>/Lpin1<fld> PMID:2050689
- Lpl: Lpl<tm1Bres>/Lpl<tm1Bres> PMID:8675619; Lpl<tm1Bres>/Lpl<+> PMID:8675619; Lpl<tm1Sem>/Lpl<tm1Sem> PMID:7759497; 1 more
- Lrp6: Lrp6<tm1Arma>/Lrp6<+> PMID:24506864; Lrp6<tm1Arma>/Lrp6<tm1Arma> PMID:24506864
- Lst1: Lst1<tm1.1(KOMP)Vlcg>/Lst1<tm1.1(KOMP)Vlcg>
- Lypd3: Lypd3<tm1.1(KOMP)Vlcg>/Lypd3<+>
- Lyplal1: Lyplal1<em1Espel>/Lyplal1<em1Espel> PMID:36748836
- Mecp2: Mecp2<tm1.1Bird>/Y PMID:23892605
- Mgat4a: Mgat4a<tm1.1Jxm>/Mgat4a<tm1.1Jxm> PMID:16377570
- Mims1: Fam210a<tm1b(EUCOMM)Wtsi>/Fam210a<+>
- Mir378a: Mir378a<tm1.1Eno>/Mir378a<tm1.1Eno> PMID:22949648
- Msi2: Msi2<em1(IMPC)Mbp>/Msi2<em1(IMPC)Mbp>
- Msto1: Msto1<em1(IMPC)Tcp>/Msto1<+>
- mt-Tl1: mt-Tl1<m1Jiha> PMID:35998911
- Mta1: Mta1<tm1a(EUCOMM)Wtsi>/Mta1<+>
- Muc2: Muc2<wnn>/Muc2<wnn> PMID:18318598
- Myo18b (myosin XVIIIb): Myo18b<em2(IMPC)Ics>/Myo18b<+>
- Nadk2 (NAD kinase 2, mitochondrial): Nadk2<tm1a(EUCOMM)Wtsi>/Nadk2<tm1a(EUCOMM)Wtsi> PMID:28923496
- Neil1: Neil1<tm1Rsld>/Neil1<tm1Rsld> PMID:16446448
- Neu2: Neu2<em1Kyp>/Neu2<em1Kyp> PMID:35217678
- Nexmif: Nexmif<em1(IMPC)Tcp>/Y
- Nfasc: Nfasc<tm1a(EUCOMM)Hmgu>/Nfasc<+>
- Nisch (nischarin): Nisch<tm1b(EUCOMM)Hmgu>/Nisch<tm1b(EUCOMM)Hmgu>
- Nodal: Nodal<tm1b(EUCOMM)Wtsi>/Nodal<+>
- Nos1: Nos1<tm1Plh>/Nos1<tm1Plh> PMID:18413498
- Nos2: Nos2<tm1Mrl>/Nos2<tm1Mrl> PMID:18413498
- Nos3: Nos3<tm1Unc>/Nos3<tm1Unc> PMID:11457755; Nos3<tm1Plh>/Nos3<tm1Plh> PMID:18413498; Nos3<tm1.2Taka>/Nos3<tm1.2Taka> PMID:22467476
- Nqo1: Nqo1<tm1Akj>/Nqo1<tm1Akj> PMID:11309386
- Nr1h4: Nr1h4<tm1Gonz>/Nr1h4<tm1Gonz> PMID:11030617; Nr1h4<tm1Gonz>/Nr1h4<tm1Gonz> PMID:17720959; Nr1h4<tm1Gonz>/Nr1h4<tm1Gonz> PMID:18820241
- Nrxn2: Nrxn2<em1(IMPC)H>/Nrxn2<em1(IMPC)H>
- Nsmce1: Nsmce1<em1(IMPC)Wtsi>/Nsmce1<+>
- Nuak2: Nuak2<tm1Esu>/Nuak2<+> PMID:18307533
- Nxn: Nxn<tm1b(EUCOMM)Wtsi>/Nxn<+>
- Oca2 (oculocutaneous albinism II): Oca2<p-30PUb>/Oca2<p-x> PMID:15051828
- Oma1: Oma1<tm1Otin>/Oma1<tm1Otin> PMID:22433842
- Orm2: Orm2<em1Bcgen>/Orm2<em1Bcgen> PMID:36050503; Orm2<em1Bcgen>/Orm2<+> PMID:36050503
- Osbpl8: Osbpl8<Gt(DD0748)Wtsi>/Osbpl8<Gt(DD0748)Wtsi> PMID:23554939
- Osmr: Osmr<tm1Mtan>/Osmr<tm1Mtan> PMID:24695736
- Otc: Otc<em1(IMPC)Tcp>/Otc<+>
- Padi4: Padi4<em1(IMPC)Mbp>/Padi4<em1(IMPC)Mbp>
- Pak1: Pak1<tm1b(EUCOMM)Hmgu>/Pak1<tm1b(EUCOMM)Hmgu>
- Pax5: Pax5<tm1b(EUCOMM)Wtsi>/Pax5<+>
- Pck1: Pck1<tm1Rwh>/Pck1<tm1Rwh> PMID:16300682
- Pcmt1: Pcmt1<tm1Shs>/Pcmt1<tm1Shs> PMID:9482793
- Pdgfrb: Pdgfrb<tm1b(EUCOMM)Hmgu>/Pdgfrb<+>
- Pdzd8: Pdzd8<tm1b(EUCOMM)Wtsi>/Pdzd8<tm1b(EUCOMM)Wtsi>
- Phb1: Phb1<em1(IMPC)H>/Phb1<+>
- Phkb: Phkb<em1(IMPC)J>/Phkb<+> PMID:36077341
- Phrf1: Phrf1<em1(IMPC)Tcp>/Phrf1<em1(IMPC)Tcp>
- Piezo2: Piezo2<em2(IMPC)J>/Piezo2<+>
- Pik3c2g: Pik3c2g<tm1Ehi>/Pik3c2g<tm1Ehi> PMID:26100075
- Plagl2: Plagl2<tm1Wjmv>/Plagl2<tm1Wjmv> PMID:17983586
- Pls3: Pls3<tm1a(EUCOMM)Wtsi>/Y
- Plscr3: Plscr3<tm1Sims>/Plscr3<tm1Sims> PMID:15328404
- Plvap: Plvap<tm1.2Rvst>/Plvap<tm1.2Rvst> PMID:23237953
- Pm20d1: Pm20d1<em1(IMPC)H>/Pm20d1<em1(IMPC)H>
- Pon3: Pon3<tm1Dmsh>/Pon3<tm1Dmsh> PMID:25477283; Pon3<tm1b(KOMP)Wtsi>/Pon3<tm1b(KOMP)Wtsi>
- Ppara: Ppara<tm1Gonz>/Ppara<tm1Gonz> PMID:11495927
- Ppard: Ppard<tm1Jps>/Ppard<tm1Jps> PMID:15001574
- Pparg: Pparg<tm1Auw>/Pparg<tm1Auw> PMID:14603033; Pparg<tm1Avp>/Pparg<+> PMID:17003330; Pparg<tm2(tTA)Yba>/Pparg<+> PMID:17921248; 1 more
- Ppargc1b: Ppargc1b<tm1.1Rev>/Ppargc1b<tm1.1Rev> PMID:17360356
- Ppme1 (protein phosphatase methylesterase 1): Ppme1<em1(IMPC)Rbrc>/Ppme1<+>
- Ppp1r3c: Ppp1r3c<tm1Ars>/Ppp1r3c<+> PMID:12727934
- Prf1: Prf1<tm1Sdz>/Prf1<tm1Sdz> PMID:15069016
- Prkab2: Prkab2<Gt(AL0483)Wtsi>/Prkab2<Gt(AL0483)Wtsi> PMID:22586267
- Prlh: Prlh<tm1Taon>/Prlh<tm1Taon> PMID:19033670
- Ptcd1: Ptcd1<tm1(KOMP)Vlcg>/Ptcd1<+> PMID:28835921
- Pttg1: Pttg1<tm1b(EUCOMM)Wtsi>/Pttg1<tm1b(EUCOMM)Wtsi>
- Rab28: Rab28<em1(IMPC)J>/Rab28<em1(IMPC)J>
- Ralgapa1: Ralgapa1<tm1.1Schen>/Ralgapa1<tm1.1Schen> PMID:30989113
- Raly: Raly<em2(IMPC)Tcp>/Raly<em2(IMPC)Tcp>
- Rapgef3: Rapgef3<tm1Skc>/Rapgef3<tm1Skc> PMID:23825225
- Rasal3: Rasal3<tm1b(EUCOMM)Hmgu>/Rasal3<tm1b(EUCOMM)Hmgu>
- Rbm20: Rbm20<em1(IMPC)Mbp>/Rbm20<em1(IMPC)Mbp>
- Retreg3: Retreg3<tm2b(EUCOMM)Wtsi>/Retreg3<tm2b(EUCOMM)Wtsi>
- Rgsc1851: Rgsc1851/Rgsc1851
- Rnf10: Rnf10<tm1b(KOMP)Wtsi>/Rnf10<tm1b(KOMP)Wtsi>; Rnf10<tm1a(KOMP)Wtsi>/Rnf10<tm1a(KOMP)Wtsi>
- Rnf4: Rnf4<em1(IMPC)Ccpcz>/Rnf4<+>
- Rras: Rras<em1(IMPC)H>/Rras<em1(IMPC)H>
- Rrm2b: Rrm2b<Gt(OST85254)Lex>/Rrm2b<Gt(OST85254)Lex> PMID:15723268
- Runx1t1: Runx1t1<tm1b(EUCOMM)Hmgu>/Runx1t1<+>
- Rwdd1 (RWD domain containing 1): Rwdd1<tm1b(KOMP)Wtsi>/Rwdd1<tm1b(KOMP)Wtsi>
- Scarb1: Scarb1<Hlb398>/Scarb1<Hlb398> PMID:19654867
- Sclt1: Sclt1<em1(IMPC)Tcp>/Sclt1<+>
- Scp2: Scp2<tm1Usee>/Scp2<tm1Usee> PMID:9553048
- Scrib: Scrib<tm1b(NCOM)Mfgc>/Scrib<+>
- Sdc2: Sdc2<tm1b(KOMP)Wtsi>/Sdc2<tm1b(KOMP)Wtsi>
- Sec61a1: Sec61a1<m1Gek>/Sec61a1<m1Gek> PMID:19934005
- Serpina3c: Serpina3c<em1Smoc>/Serpina3c<em1Smoc> PMID:35436587
- Shld1: Shld1<em1(IMPC)Wtsi>/Shld1<em1(IMPC)Wtsi>
- Sidt2: Sidt2<tm1.1Hzha>/Sidt2<tm1.1Hzha> PMID:27233614
- Sik2 (salt inducible kinase 2): Sik2<tm1Lex>/Sik2<tm1Lex> PMID:24898145
- Sik3: Sik3<tm1Htake>/Sik3<tm1Htake> PMID:22662228
- Sirt3: Sirt3<tm1.1Fwa>/Sirt3<tm1.1Fwa> PMID:21856199
- Slc37a4: Slc37a4<tm1Jyc>/Slc37a4<tm1Jyc> PMID:12925567
- Slc38a10: Slc38a10<tm2a(EUCOMM)Wtsi>/Slc38a10<tm2a(EUCOMM)Wtsi>
- Slc39a8: Slc39a8<tm1b(EUCOMM)Wtsi>/Slc39a8<+>
- Slc40a1 (solute carrier family 40 (iron-regulated transporter), member 1): Slc40a1<tm1b(EUCOMM)Hmgu>/Slc40a1<+>
- Sln: Sln<tm1Peri>/Sln<tm1Peri> PMID:22961106
- Snap25 (synaptosomal-associated protein 25): Snap25<tm1.1Bark>/Snap25<tm1.1Bark> PMID:26195742
- Snx13: Snx13<tm1b(EUCOMM)Hmgu>/Snx13<+>
- Soat2: Soat2<tm1Far>/Soat2<tm1Far> PMID:11100118
- Stag1: Stag1<em1(IMPC)Mbp>/Stag1<+>
- Steap4: Steap4<tm1Dgen>/Steap4<tm1Dgen> PMID:17482547
- Syne3: Syne3<tm1b(KOMP)Wtsi>/Syne3<tm1b(KOMP)Wtsi>
- Tlr5: Tlr5<tm1Flv>/Tlr5<tm1Flv> PMID:20203013
- Tm6sf2 (transmembrane 6 superfamily member 2): Tm6sf2<tm1a(KOMP)Wtsi>/Tm6sf2<tm1a(KOMP)Wtsi> PMID:27013658; Tm6sf2<em1Yech>/Tm6sf2<em1Yech> PMID:26774178
- Tm9sf3: Tm9sf3<em1(IMPC)Mbp>/Tm9sf3<+>
- Tmem237: Tmem237<tm1b(EUCOMM)Hmgu>/Tmem237<+>
- Tnfaip1 (tumor necrosis factor, alpha-induced protein 1 (endothelial)): Tnfaip1<tm1a(EUCOMM)Wtsi>/Tnfaip1<tm1a(EUCOMM)Wtsi>
- Tpcn2: Tpcn2<tm1b(EUCOMM)Hmgu>/Tpcn2<tm1b(EUCOMM)Hmgu>
- Tra2b: Tra2b<Gt(P142D08)Wrst>/Tra2b<+> PMID:21803291
- Trappc9: Trappc9<tm1a(EUCOMM)Wtsi>/Trappc9<tm1a(EUCOMM)Wtsi> PMID:32877400
- Trim13: Trim13<em1(IMPC)Tcp>/Trim13<em1(IMPC)Tcp>
- Trpc2: Trpc2<Gt(OST448844)Lex>/Trpc2<Gt(OST448844)Lex>
- Tsga13 (testis specific gene A13): Tsga13<em1(IMPC)J>/Tsga13<em1(IMPC)J>
- Tub: Tub<tub>/Tub<tub> PMID:8177042
- Txnip: Txnip<tm1Jjy>/Txnip<tm1Jjy> PMID:16254043; Txnip<Hyplip1>/Txnip<Hyplip1> PMID:9537422; Txnip<tm1.1Road>/Txnip<tm1.1Road> PMID:18322014; 1 more
- Ube2b: Ube2b<tm1a(EUCOMM)Wtsi>/Ube2b<+>
- Uox: Uox<em1Cli>/Uox<em1Cli> PMID:28729031
- Usp24: Usp24<tm1a(KOMP)Wtsi>/Usp24<tm1a(KOMP)Wtsi>
- Vcp (valosin containing protein): Vcp<em1Kene>/Vcp<+> PMID:35430252
- Vldlr: Vldlr<tm1Her>/Vldlr<tm1Her> PMID:15840700
- Wdfy2: Wdfy2<tm1.1Wgz>/Wdfy2<tm1.1Wgz> PMID:32641353
- Wnt3a: Wnt3a<em1(IMPC)Ccpcz>/Wnt3a<+>
- Wrn: Wrn<tm1Led>/Wrn<tm1Led> PMID:16330174
- Xrcc5: Xrcc5<em1(IMPC)Ccpcz>/Xrcc5<em1(IMPC)Ccpcz>
- Zc3h12c: Zc3h12c<em1(IMPC)Tcp>/Zc3h12c<em1(IMPC)Tcp>
- Zdhhc4: Zdhhc4<em1Smoc>/Zdhhc4<em1Smoc> PMID:30605677
- Zeb1: Zeb1<Tw>/Zeb1<+> PMID:21980308; Zeb1<tm1.1Ajg>/Zeb1<tm2.1Ajg> PMID:21980308
- Zranb3: Zranb3<em1(IMPC)Mbp>/Zranb3<em1(IMPC)Mbp>

Further genes annotated to more specific terms (1):
Dennd5b
